Organism: Rattus norvegicus
Source: Rat Genome Database disease ontology annotations
Evidence codes: ISO sequence orthology

Genes annotated directly (2):
- Mmut (methylmalonyl-CoA mutase): ISO from ClinVar PMID:25741868
- Pex16 (peroxisomal biogenesis factor 16): ISO from OMIM; ISO from ClinVar PMID:24088041

Disease: peroxisome biogenesis disorder 8B
A peroxisomal biogenesis disorder that is characterized by the overlapping phenotypes of neonatal adrenoleukodystrophy and infantile Refsum disease and that has material basis in homozygous mutation in the PEX16 gene on chromosome 11p11.
Identifier: DOID:0081437
Synonyms: PBD8B
Parent terms: is a autosomal recessive disease; is a peroxisomal biogenesis disorder
